SALL3 (spalt like transcription factor 3)
Homo sapiens, ChEA3 tissue library, muscle

Content: genes co-expressed with the factor in samples of this tissue

Co-expressed genes (300):
SALL4, LIN28A, TLX1, TRIM71, CELSR3, ENTREP2, GFRA3, KCNQ2, IGDCC3, NUAK2, EFNA2, FREM1, SP6, LIN28B, UNC5C, IGLON5, KIF5C, PAX2, REN, FOXP4, KDR, SELENOV, SLC39A2, SALL1, EVX2,
FAM163B, SEPTIN6, DSC2, GALNT8, DNMT3B, CRHBP, ELFN1, WDR86, MCHR1, CYB5A, LIMD2, ATF3, GNG8, CRACD, LAMC3, HTR1E, C20orf96, APBA2, PHF21B, FIGNL2, URAD, SERPINB9, ABCA4, HOXD12, VANGL2,
TUBB2B, HIC2, DSG2, ASGR1, EPOP, TVP23C-CDRT4, KIF26A, BNIP3P9, MDK, GPC6, NR0B1, HOXB8, TCERG1L, KCNMB4, LINGO1, LHX8, CNTNAP2, CCNB1IP1, PRTG, TERF1, FOXA3, NUDT10, LYN, MYO6, HSP90B1,
LEF1, EFNA4, STX3, MSANTD3-TMEFF1, IGF2BP1, TMEFF1, PLPPR5, E2F5, PDZD4, SINHCAF, DLG4, CRB2, SULT1C4, EVX1, MTA3, ROBO2, CYP26A1, ARID3A, ZNF697, NRG3, TNN, CPXM1, CDX2, MERTK, TEX13B,
SEZ6L, RSPO4, FERD3L, GULP1, TSPAN6, SULT4A1, BIK, UNC5A, DHDH, PRMT2IP, BCRP3, IGFBP3, PELI1, IGF2BP2, BLMH, ZIC3, REM2, TTLL8, RPP25, GPR20, TBXT, DKKL1, SLC7A3, GGT1, TMEM88,
PRAC2, IL2RB, BHLHE23, ZSCAN10, SLC22A2, SEZ6L2, CDK2AP2, RYBP, ZMIZ1, ENTPD3, ASIC2, C1orf226, PLEKHA8, NID2, COL4A6, NEURL3, MGAT5B, ARID3B, TENM4, MDFI, TLE3, SPINDOC, CRYBB2, SLC36A4, CRISPLD1,
DPY19L3, BAMBI, EBF4, CRIPTOP7, CXCR4, SSC4D, NOL4L, ATP2B3, EPHA2, LTB, CARD11, KDM5B, SOX14, LPAR2, UGT3A2, SHC2, F2RL1, SH3BP1, PABPC1L2B, FGFR2, RCOR2, AC009014.3, SLC25A17, GAD1, TAC3,
VSIG10L, ARHGEF16, NPBWR1, ARSL, TIGD3, N4BP2, EFNA3, STRA6, CABP2, XXYLT1, FAM171A1, GATA3, INPP5F, COL26A1, ADAMTS20, TRAFD1, MAML3, NRP2, ATP12A, AL034550.1, FBN3, ADCY8, ACSM1, JPH3, PRAC1,
MEX3A, CBX2, CHSY1, FSCN1, BTG3, CTBP2, CREB3L2, TNFRSF10B, ADNP2, CASK, CMTM3, TCF7L1, DLL3, PNLDC1, LHX1, INAVA, SPECC1, TEKT3, GPR19, HSD17B14, PPP1R15A, MACROH2A2, GUCA1A, MEX3B, TSPAN18,
TBX4, NHLH1, CRYBA4, SPIN4, PLA2G12B, CCDC33, PKIB, C2CD4C, C1QTNF6, ZFAND2A, PARD6G, NLGN4X, DPP10, ALOX15, ASCL1, NRM, TUBB8P7, B4GALT6, DPPA2, THOC6, ASXL3, PLPPR3, TMEM95, UNC5B, LINGO2,
NINL, B4GALNT4, NLRP7, HMX1, TEX19, SEC24A, CRABP2, AFAP1L2, DACT1, LHX5, PTPRD, SHISAL2B, SYT10, RPL29P19, NT5DC2, MEIS3P2, ALOXE3, KRTAP10-7, CIR1P2, TMEM92, TNK1, LRRC75B, LL0XNC01-16G2.1, ZBBX, HTR3C,
U82695.5, FMR1NB, PTPN13, HAND1, SLC31A1, SLC32A1, SEPTIN3, HOXB13, LRRC3, GPR143, OR7E35P, AFF2, HCG4P8, EVPLL, ZNF738, CTSV, LGI3, CEP57, OC90, CCDC178, GADD45A, ATP7B, HSPD1P10, HSPA5, THSD7B
